cyclin-dependent protein kinase holoenzyme complex
Homo sapiens, Harmonizome dataset COMPARTMENTS Curated Protein Localization Evidence Scores

Cyclin-dependent protein kinases (CDKs) are enzyme complexes that contain a kinase catalytic subunit associated with a regulatory cyclin partner. (Gene Ontology, GO_0000307)

Set type: cellular component
Association: protein-cellular component associations by integrating evidence from manual literature curation
Measurement: association by literature curation

Genes (18):
CCNY CCND2 CDK4 CDK2 CDK14 BCCIP CCND3 CCND1 CDK6 CDK13 CCNK CDKN1A CDK12 CDK5R1 CCNE1 CDK5R2 CDK5 CCNH
